GO term: protein targeting to membrane
Species: Dictyostelium discoideum
Database: Gene Ontology annotations
Description: The process of directing proteins towards a membrane, usually using signals contained within the protein.
Identifier: GO:0006612
Synonyms: protein membrane targeting; protein-membrane targeting
Parent terms: is a protein targeting; is a establishment of protein localization to membrane
Child terms with annotated genes: cotranslational protein targeting to membrane (13); post-translational protein targeting to endoplasmic reticulum membrane (6)
Aspect: biological process
Evidence codes: IBA biological aspect of ancestor; IEA electronic annotation

Genes annotated directly (1):
- srp54 (signal recognition particle 54 kDa subunit): involved in, IEA

Genes annotated directly: involved in, IBA (17):
- DDB_G0273477 (hypothetical protein)
- DDB_G0273557 (hypothetical protein)
- DDB_G0274251 (hypothetical protein)
- DDB_G0274739 (hypothetical protein)
- DDB_G0276017 (hypothetical protein)
- DDB_G0276997 (DHHC-type zinc finger-containing protein)
- DDB_G0277093 (hypothetical protein)
- DDB_G0278239 (hypothetical protein)
- DDB_G0279395 (hypothetical protein)
- DDB_G0280143 (Rab escort protein)
- DDB_G0280329 (DHHC-type zinc finger-containing protein)
- DDB_G0283039 (hypothetical protein)
- DDB_G0284603 (hypothetical protein)
- DDB_G0293930 (hypothetical protein)
- nacA (hypothetical protein)
- rabggtb (Rab geranylgeranyltransferase beta subunit)
- vps37 (Modifier of rudimentary family protein)

Further genes annotated to more specific terms (15):
DDB_G0270206, DDB_G0272358, DDB_G0286131, sec61a, sec61b, sec61g, sgtA, srp14-1, srp14-2, srp19, srp68, srp72, srp9, srpR, ssr3
